Organism: Bos taurus
Source: Gene Ontology annotations
Aspect: cellular component
Evidence codes: IEA electronic annotation

Genes annotated directly (1):
- MEP1B: part of, IEA

GO term: meprin A complex
A protein complex that is located in the cell membrane, and is involved in the metabolism of peptides, including neuropeptides. The complex has metalloendopeptidase activity that catalyzes the hydrolysis of protein and peptide substrates, preferentially on carboxyl side of hydrophobic residues.
Identifier: GO:0017090
Synonyms: PABA peptide hydrolase complex
Parent terms: is a membrane protein complex
